Organism: Schizosaccharomyces pombe
Source: PomBase single-locus phenotype annotations

Genes whose perturbation gives this phenotype (1):
- frp1 (Fe(3+)-chelate reductase Frp1): frp1delta (deletion, Substance quantification) PMID:8321236; frp1-G100 (partial_amino_acid_deletion, Not assayed or wild type, Substance quantification) PMID:8321236

Phenotype: decreased ferric iron import
A cellular process phenotype observed in the vegetative growth phase of the life cycle in which the import of ferric iron ions into a cell occurs to a lower extent than normal.
Identifier: FYPO:0001850
Synonyms: decreased cellular ferric iron import; decreased ferric ion import; decreased ferric ion import across plasma membrane; decreased ferric iron import during vegetative growth; decreased ferric iron ion import; reduced ferric iron import
Parent terms: is a abnormal ferric iron import
